macrophage migration inhibitory factor binding
Homo sapiens, Gene Ontology annotations

Binding to the cytokine, macrophage migration inhibitory factor.

Identifier: GO:0035718
Synonyms: MIF binding
Parent terms: is a cytokine binding
Aspect: molecular function
Evidence codes: IBA biological aspect of ancestor; IEA electronic annotation; IPI physical interaction

Genes annotated directly (2):
- CD74 (CD74 molecule): enables, IPI with MIF PMID:17045821; IEA; IBA
- COPS5 (COP9 signalosome subunit 5): enables, IEA
